omegasome
Macaca mulatta, Gene Ontology annotations

Omega-shaped (as in the Greek capital letter) intracellular membrane-bounded organelle enriched in phosphatidylinositol 3-phosphate and dynamically connected to the endoplasmic reticulum. Omegasomes are the first step of the formation of autophagosomes via the phagophore assembly sites.

Identifier: GO:1990462
Parent terms: is a intracellular membrane-bounded organelle; part of endomembrane system
Child terms with annotated genes: omegasome membrane (4)
Aspect: cellular component
Evidence codes: IEA electronic annotation

Genes annotated directly (2):
- TRIM5 (tripartite motif containing 5): colocalizes with, IEA
- ZFYVE1 (zinc finger FYVE-type containing 1): located in, IEA

Further genes annotated to more specific terms (3):
- EMC6 (ER membrane protein complex subunit 6)
- ULK1 (unc-51 like autophagy activating kinase 1)
- ATG14 (autophagy related 14)
